Curated Gene Ontology annotations of one organism
Evidence codes: ISS sequence or structural similarity

G protein-coupled receptor signaling pathway (biological process, GO:0007186)
- FSHB (Follitropin subunit beta): involved in, ISS
- CGA (Glycoprotein hormones alpha chain): involved in, ISS

insulin-like growth factor receptor signaling pathway (biological process, GO:0048009)
- IGF1 (Insulin-like growth factor 1): involved in, ISS

negative regulation of apoptotic process (biological process, GO:0043066)
- IGF1: involved in, ISS

negative regulation of release of cytochrome c from mitochondria (biological process, GO:0090201)
- IGF1: involved in, ISS

negative regulation of smooth muscle cell apoptotic process (biological process, GO:0034392)
- IGF1: involved in, ISS

positive regulation of D-glucose import across plasma membrane (biological process, GO:0046326)
- IGF1: involved in, ISS

positive regulation of MAPK cascade (biological process, GO:0043410)
- IGF1: involved in, ISS

positive regulation of cell population proliferation (biological process, GO:0008284)
- IGF1: involved in, ISS

positive regulation of cholesterol efflux (biological process, GO:0010875)
- APOA1 (Apolipoprotein A-I): involved in, ISS

positive regulation of glycogen biosynthetic process (biological process, GO:0045725)
- IGF1: involved in, ISS

positive regulation of phagocytosis (biological process, GO:0050766)
- APOA2 (Apolipoprotein A-II): involved in, ISS
- APOA1: involved in, ISS

positive regulation of phospholipid efflux (biological process, GO:1902995)
- APOA1: involved in, ISS

positive regulation of steroid biosynthetic process (biological process, GO:0010893)
- CGA: involved in, ISS

protein stabilization (biological process, GO:0050821)
- APOA2: involved in, ISS
- APOA1: involved in, ISS

regulation of signaling receptor activity (biological process, GO:0010469)
- CGA: involved in, ISS

alphav-beta3 integrin-IGF-1-IGF1R complex (cellular component, GO:0035867)
- IGF1: part of, ISS

exocytic vesicle (cellular component, GO:0070382)
- IGF1: located in, ISS

extracellular region (cellular component, GO:0005576)
- APOA2: located in, ISS
- FSHB: located in, ISS
- IGF1: located in, ISS
- APOC1 (Apolipoprotein C-I): located in, ISS
- CGA: located in, ISS
- APOC2 (Apolipoprotein C-II): located in, ISS
- APOC3 (Apolipoprotein C-III): located in, ISS

follicle-stimulating hormone complex (cellular component, GO:0016914)
- FSHB: part of, ISS
- CGA: part of, ISS

follicle-stimulating hormone activity (molecular function, GO:0016913)
- FSHB: enables, ISS
- CGA: enables, ISS

insulin-like growth factor receptor binding (molecular function, GO:0005159)
- IGF1: enables, ISS

protein homodimerization activity (molecular function, GO:0042803)
- APOA1: enables, ISS

Organism: Panthera tigris altaica
